SCN2B (Homo sapiens): relations recorded in MSigDB transcription factor motif sets

SCN2B has its expression controlled by LEF1; RUNX1; STAT1; STAT5A; STAT6; TCF3; ZBTB18.